DMTF1 (cyclin D binding myb like transcription factor 1)
Homo sapiens, TFLink, small- and large-scale evidence

Targets (1):
SMAD4
